# S-(+)-Rolipram TTD 00010743

Organism: Homo sapiens
Source: Enrichr library DSigDB
Set type: genes related to a drug: targets, kinase assay hits, perturbation signatures and literature links
Resource: http://tanlab.ucdenver.edu/DSigDB/DSigDBv1.0/

Genes (12):
- ADRB2 (adrenoceptor beta 2)
- CFTR (CF transmembrane conductance regulator)
- CREBBP (CREB binding lysine acetyltransferase)
- CYP1A2 (cytochrome P450 family 1 subfamily A member 2)
- CYP3A4 (cytochrome P450 family 3 subfamily A member 4)
- DRD1 (dopamine receptor D1)
- DRD2 (dopamine receptor D2)
- GLP1R (glucagon like peptide 1 receptor)
- PDE4A (phosphodiesterase 4A)
- PDE4B (phosphodiesterase 4B)
- PDE4C (phosphodiesterase 4C)
- PDE4D (phosphodiesterase 4D)
